mmu-miR-181d-5p
Mus musculus, DIANA-TarBase v9

Targets supported by HITS-CLIP (3451):
Usp4, Col8a1, Srgn, Pnrc2, Tsn, Setd5, Septin8, Naa15, Rgs5, Polr2b, Rhot1, Ptpn22, Bmp2k, Atxn7l3b, Zfp62, Phf6, Elk3, Ankrd13c, Arih1, Rictor, Mmd, Nfasc, Fam135a, Crk, Mpeg1,
3425401B19Rik, Lrrc32, Eif4g2, Cep76, Tnrc6a, Abhd18, Ednra, Pex13, Cmtm4, Zfp429, Mettl5, 5730409E04Rik, Pspc1, Tspan13, Plekha5, Plbd2, Gata6, Mcfd2, Arap1, Tiparp, Sec23a, 1110004F10Rik, Mmp15, Eif3e, Ifngr1,
Trak1, Stx12, Phldb2, Tmem106a, Sgcb, Sf3b2, Pygo1, Dicer1, Pcnp, Crim1, Ank, Phkb, Mboat1, Ptcd1, Gstm2, Luzp1, Srek1ip1, Oga, Scarb2, Sla, Pip5k1b, Atad2b, Clec14a, Wsb1, Myom1,
Grk6, Nbn, Ran, B4galt7, Zfp606, 1700123O20Rik, Slc25a44, Plin4, H2-D1, Gm44502, Slc35e1, Zyx, Smpdl3a, Nfkbie, Ubb, Atxn2l, Lclat1, Notch1, Coxfa4, Ppara, Vps39, Pafah1b2, Slc25a4, Tuba8, Ncapg,
Adam19, Tjp2, Dclk1, Pdlim5, Akap19, Jmjd8, Trim2, Ktn1, Klf2, Tmem123, Dgke, Cdc14b, Clint1, Etfbl, Dnajb12, Cdc50a, Ufd1, Dgkd, Ccnc, Pcyt1a, Lpin1, Acer3, Chp1, Senp2, Naa20,
Eef2, Btbd3, Tgfbi, Nfkbia, Tnks, Tead1, Limd1, Orc6, Maml3, Tmem87a, Fam98b, Rmp24, Acsf3, Xab2, Frrs1l, Rad50, Stc1, Ift140, Zfp958, Ncoa2, Hspa9, Setd2, Atm, Maged1, Chd7,
Marcks, Tnik, Snrnp200, Lilrb4b, Iqcn, Eprs1, Rmnd5a, Ptprz1, B4galt4, Stxbp1, Xylt2, Hdac2, Zfp619, Rnf115, Hivep3, Pigo, Cul4b, Samhd1, Ap5m1, Zfp217, Kank1, Frs2, Egr1, Kif21b, Tab2,
Zdhhc21, Fto, Spock3, Etfa, Trip11, Nckap1, Htt, Zfp790, Mdh1, Dhrs7b, Esrra, Zfp607a, Ncaph2, Tprg1l, Ercc1, Vav3, Id2, Zfp949, Flywch1, Mosmo, Pom121, Zfp106, Ubfd1, Clic5, Zfp516,
Slc16a7, Ptk2, Nqo2, Eme2, Mcoln1, Slc16a1, Xpo1, Prkar1a, Pcdhac2, Tap1, Chm, Flt1, Malt1, Asxl2, Pex1, Polr2a, Ark2n, Lrrfip2, Zbtb34, Ash1l, Epb41, Zfp708, Pskh1, Zfp143, Dynll2,
Impa2, Gm49358, Zfp322a, Zfp992, Elp2, Nip7, Agrn, Ino80, Cbfb, Csk, Cmas, Sec13, Chst14, Sdf4, Rbm24, Rbm12, Prmt6, Rragc, Phtf2, Rpl15, Sacs, Cyrib, Dusp22, Aak1, Nfxl1,
Nlrx1, Naa40, Tlk1, Spice1, Anapc2, Tm9sf3, Mau2, Dipk2a, Suz12, Sfpq, Setdb1, Chordc1, Kntc1, Csf2, Nptn, Ezh2, Galnt1, Sort1, Tbk1, Parp9, Txnl1, Cbr4, E2f6, Slc1a2, Anp32a,
Zfp175, Zfp60, Prrx1, Kbtbd3, Slc25a13, Anxa11, Ahcyl1, Trim8, Hip1r, Lpl, Bcl11b, Ankfy1, Marf1, Zfp51, 2410004B18Rik, Zfp180, Zfp280b, Fam91a1, Trim36, Mast3, Ube2d3, Ube2q1, Bcl9l, Anxa4, Klhl31,
Cog6, Ntm, Kctd10, Phip, Azin1, Bud13, Ankrd37, Rrm1, Kmt2c, Iigp1, L1cam, Cdk18, Hcfc2, Naa30, Rb1cc1, Cpsf7, Pou2f1, Tmem135, Rorc, Dennd1a, Chd9, Psmd2, Arfgef3, Selenof, Ap3b1,
Tbkbp1, Snrpd1, Mybpc3, A430005L14Rik, Zfp930, Zfp867, Rffl, Ltn1, Man2a1, Itsn2, Pptc7, Stk11, Lrp12, Akirin1, Vezf1, Rbm18, Nup98, Pfdn2, Bltp2, Npc1, Nfya, Sgsm1, Cct7, Npat, Reck,
Nr6a1, Bach1, Sri, Ncoa6, Bltp1, Sema7a, Rcan2, Slk, Cdh13, Hapstr1, Cp, Serinc5, Ldb3, Herc2, Bcl7b, Srebf2, Trim33, Ctsb, Birc6, Agpat3, Gtf3c1, Rps10, Tcerg1, Kcnj2, Stk35,
Cabcoco1, Taf2, Zfp825, Pcbp2, Kras, Hyou1, Zfp85, Tmem126b, Rbm5, Ganab, Hyal1, Kat7, Vkorc1l1, Pign, Rpn2, Nxt1, Nelfb, Inppl1, Zfp148, Kcnn4, Mtdh, Bptf, Acadl, Arrb2, Il2rb,
Ckm, Cdon, Slc38a2, Ylpm1, Eif5, Jup, Ormdl3, Zmym2, Mapt, Coro1a, Asns, Fbxo3, Hps5, Sap30l, Ugcg, Atf2, Rsbn1, Rapgef6, Trim63, Stk10, Unc45b, Ddx46, Zpr1, Tbc1d15, Itm2a,
Mtmr2, St3gal1, Vps50, Tpr, Cic, Ankrd16, Nrxn2, H13, Srp72, Phf10, Lasp1, Tut4, Cmya5, Sash1, Pik3cd, Tox, Cbln2, Des, Rad23b, Pi4k2a, Eif3a, Hs3st3b1, Cry2, Celf1, Micu3,
Ets1, Nadk2, Pdcd4, Lrch1, Dnaja2, Ppt1, Ssr3, Sgca, Cd274, Tent4a, Kif4, Casp2, Mef2d, Fam114a2, Naa38, Card6, Ndufa2, Gmps, Zup1, Abcf3, Hipk3, Spag9, Clcn3, Map3k5, Ddhd1,
Itgb3, Slc12a4, Mapk1, Dock8, Ltb, Hmbox1, Mthfd1l, Lcmt1, Itgal, Cdc16, Pafah1b1, Ptpn7, Cul3, Pwwp2a, Atg9a, Ttc3, Bend4, Wrn, Adm, Klf6, Hectd1, Gorab, Enah, D2hgdh, Zfp760,
Plin3, Aff3, Adcy7, Plau, Rnf38, Fgfr1op2, Wipf1, Ccnl2, Cbx8, Kmt2a, Spag7, Cd24a, Tbpl1, Mtrex, Mecp2, Abca1, Rnf6, Extl3, Ranbp6, Traf2, Rnf150, Psap, Pgm1, Qki, Agfg1,
Arhgap19, Atmin, Jph2, Ythdc1, Mtarc2, Zbtb4, Arid5a, Samtor, Tmx4, Txnrd1, Cnot6, Uspl1, Scaper, Mapkapk2, Phyhip, Atr, Ccny, Hps3, Foxred2, Ddi2, Eif3i, Mfsd1, Arhgap5, Tbc1d10b, Rnf213,
Frmd8, Rhot2, Ivns1abp, Lgals3bp, Lmtk2, Rigi, Lcorl, Hmga2, Raph1, Vta1, Pphln1-ps1, Sh3glb1, Naa50, Zfp715, Mon2, Rock1, Btaf1, Aftph, Tnrc6c, Rpl8, Npepps, Haus6, Zfp933, Rnf169, Slc30a5,
Mpzl3, Abhd17c, Mtcl2, Zfp354c, Nemf, Hectd4, Fat3, Tbl3, Rnf2, Zfp462, Dennd4a, Cd164, Taf1, Prkag2, Plxnb3, Polr3k, Dpysl2, Tbx20, Dhx9, Tfip11, Abhd1, Slc9b2, Rae1, Etfbkmt, Eng,
Mterf2, Cdc34b, Pttg1ip, Dbt, Thoc2, Fam234b, Trpm7, Pikfyve, Scoc, Zfp317, Lgals1, Pfkm, Pgrmc2, Ago3, Crybg3, Zbtb7a, Itgb8, Hnrnpd, Znrf1, Pdcd11, Spring1, Zc3h12d, Ndufv2, Senp5, Sertad2,
Bbip1, Pfas, Ss18l1, Lonrf3, Sh3bp2, Adcy6, Ryr2, Nr3c1, Il10rb, Exoc6, Rnft1, Hectd2, Gnao1, Slc12a6, Rap1b, Marchf6, Zmat3, Metrnl, Sec24a, Dctn1, Pts, Kbtbd12, Cpt2, Mtf1, Mcm3,
Manea, Rexo4, Rbm15, Clasp2, Rbpj, Med13l, Eef1d, Psmd3, Sgpl1, Cr1l, Sos1, Ndrg4, Crtc3, Dstyk, Icos, Ccnj, Eno3, Actmap, Dgcr2, Ccdc93, Tasor2, Adk, Ccser2, Arid3b, Rc3h1,
Sec11a, Tex10, Cpt1b, Prune2, Mims1, Arpc4, Trdn, Rnmt, Lat, Nab1, Ppm1h, Acvr1b, Glud1, Elovl1, Mtfr1l, Sh2d3c, Cdk8, Asb4, Arcn1, Yipf5, Gpatch2, Wls, Fosl2, Rsbn1l, Ptpra,
Gpr146, Kif11, Znfx1, Slc41a1, Top2b, Il2, Camk2n1, Mapre2, Usp40, Blzf1, 4930523C07Rik, Clic4, Grin2b, Pip4p2, Rbbp6, Mrtfb, Senp7, Myg1, Eci2, Tapbpl, Clptm1l, Cep192, Mcl1, Gpbp1, Firrm,
Zcchc9, Lamp2, Gpr107, Pcdh7, Rab3il1, Zc3h7b, Plk4, Epc2, Mtmr1, Nr2c1, Ndufs6, Bag3, Adnp, Pcgf5, Zcchc8, Pdcl3, Iqsec1, Atp6v0d1, Entpd6, Blmh, Scn1a, Taco1, Mogs, Egr2, Cyria,
Tnf, Slc5a3, Rusf1, E2f7, Lmbrd2, Cast, Dnaja4, Ogdhl, Sephs2, Pdhx, Fxr2, Ncapg2, Arhgef3, Inpp4b, Shq1, Prrg1, Tmem64, Eln, Sp1, Zfp983, Zfp937, Asf1a, Gpm6a, Zeb1, Jdp2,
Eif3k, Heatr5b, Tgfbr3, Igf2bp3, Zfp622, Mcrip2, Rab7b, Scn4a, Eef1ece2, Utrn, Nedd4l, Fuca2, Pcgf6, Zcchc24, Nsf, H2ac22, Brix1, Chsy1, Fos, Rab12, Cd83, Shroom3, Cflar, Api5, Zfp772,
Ahnak, Jmy, Heca, Caprin2, Notch2, Tnnt2, Sash3, Wdr43, Scyl1, Map4k5, Klhl24, Lpcat1, Sting1, Rbm38, 2510009E07Rik, Pqbp1, Spred2, Vapb, Tbc1d30, Hsdl2, Appbp2, Anapc1, Tsr1, Tnpo2, Zfp207,
Frmd4a, Fut9, Lemd3, Zfp932, Fuom, Nacc1, Rabgap1l, Cd28, Cdkn1a, Crebzf, Acsl1, Fbxl3, Supt20, Syt11, Wdr33, Pde4dip, Hsd17b10, Lpgat1, Zfyve21, Nkap, Clk1, Myzap, Neurl3, AU040320, Sft2d2,
Pfkfb2, Atf6, Mcur1, Arl1, Rufy1, Ppil4, Clu, Mylip, Fndc3a, Gnpat, Gspt1, Ywhae, Tmpo, Ankrd23, Cdk17, Ppp1r8, Abraxas1, Dpagt1, Utp6, Ifngr2, Eif4a2, Ap1s2, Polr3a, Cyth4, Leng1,
Zfp367, Furin, Git2, Tecpr2, Ubn2, Atrx, Ostm1, Gys1, Hnrnpm, Hjv, Hspb2, Mcc, Snrpc, Hmgcr, Clasp1, Pja2, Pde7a, Chka, Carm1, Atp2b1, Zng1, Nrep, Ints7, Med22, Mtap,
BC005537, Abtb2, Camk2b, Hdac4, Plxna2, Lef1, Ap3m1, Degs1, Tab1, Ptgfrn, Usp14, Cenpf, Sp3, Yy1, Hltf, Map3k8, Acly, Bicdl1, Dus2, Piezo1, Ttyh3, Rnf44, Zfp820, Mybl1, Snapin,
Enc1, Jade2, Smc1a, Nrp2, Arid1b, Snx27, Smc3, Pak2, Csnk1d, Trappc8, Cpsf4, Eps15, Eif3b, Ip6k1, Dck, Xpo5, Araf, Apbb1, Zfp386, Ppp1cb, Clk2, Pakap, Mfap3, Reep1, Macf1,
Cap1, Naglu, Plpbp, Creb1, Zfp874b, Akap7, Clpb, Kdsr, C1galt1, Fam53c, Ywhah, Mboat2, Mterf3, Il21, Baz2b, Ctla4, Mtpn, Spns2, Flnb, Iars2, Zfp553, Gm8369, Elovl5, Slfn5, Atp11a,
Zfp97, Mink1, Ulk1, Ift70b, Tpd52, Zfp943, Ezr, Zfp710, Cbl, Ccne2, Kif2c, Pcbp1, Cenpt, Nbr1, Tpst2, Cyfip2, Scaf11, Abtb1, Hinfp, Chpt1, Dtx2, Pde5a, Erc1, Fam185a, Phf5a,
Zmat2, Cpsf6, Wdfy3, Herc3, Ptbp3, Acaa2, Tfrc, Ppp1r3a, Trappc10, Atp8b4, Foxp1, Flnc, Ankrd13a, Zbtb24, Mbnl1, Acvr2a, Lpp, Pals1, Jade1, Eif4ebp1, Grk2, Mycbp2, Fam43a, Lyst, Septin11,
Nt5e, Mlec, Tbc1d24, Scd2, Lrrc14b, H6pd, Arpc1a, Lsm14a, Tle1, Cab39, Ap4e1, Cd74, Tbc1d13, Socs2, Vldlr, Ralgapb, Cdk1, Tmem263, Btg1, Tnr, Tnrc18, Elp6, Akt1, Taf6l, Cpox,
Eeig2, Abhd13, Speg, Nol11, Igf1, Wtap, Slc7a1, Dhx38, Pcnx3, Ptpn6, Ddx39b, Polr1a, Cap2, Pigg, Mtmr12, Gimap6, Trim24, Fam78a, Wdr44, Tmem164, Cdc73, Mapre1, Eif2ak4, Ikzf4, Pak1,
Tet2, Zcchc2, Emb, Ptn, Kdm4a, Strn3, Tns3, Sell, Gatd1, Zfp113, Zfp58, Pdcd6ip, Yars1, Med7, Patl1, Septin6, Stk17b, Asph, Huwe1, Znrf2, Sorbs2, B230219D22Rik, Tnfrsf22, Sgk1, Aqr,
Srrm2, Camkk2, Fitm1, Brwd1, Zc3h7a, Tlr7, Capza2, Rbm34, Tomm70a, Tnfrsf21, Phactr4, Pip4k2a, Acox1, Kdelr1, Pdp2, Irf2, Acvr2b, Adgre1, Foxk2, Dusp1, Cog4, Ralgapa2, Ccnd2, Rtcb, Wwp1,
Pi4k2b, Gmcl1, Zfp800, Fnbp1l, Nktr, Mad2l1, Ywhag, Wasf2, Mob1b, Fiz1, Atl3, Nusap1, Zfp39, Gtf3c3, Hic2, Gpr137, Psmd10, Smim14, Ctnnb1, Anxa6, Sipa1l2, Zmynd19, Ddx11, Pros1, Tmem127,
Cnbp, Gbp3, Sf1, Fam168b, Def6, Lif, Zscan2, Tlr4, Pcmt1, Zfp667, Fbxo31, Egln1, Mllt6, Lss, Klf4, Arid5b, Canx, Tent2, Slc7a2, Ptpn11, Brwd3, Cox14, Cenpe, Desi2, Bard1,
Plxnc1, Dhps, Myo18b, Samd9l, Pou2f2, Tpm4, Rab10, Agbl5, Asap2, Themis, Usp48, Rps6ka3, Zfp87, Dpp8, St8sia4, Impa1, Commd9, Sec24c, Gtpbp1, Nmd3, Amot, Ubqln4, Ap1m1, Dock3, C330018D20Rik,
B3gnt2, Dcx, Mta2, Olfm1, Ccdc25, Csnk1a1, Tmed8, Ubr5, Ap1s3, Pdpr, Ipo7, Coq8b, Myh10, Dgcr8, Golgb1, Nfatc2, Acbd3, Afg3l2, Fnbp1, Nmi, Ensa, Kmt5a, Ssc4d, Slc15a4, Unc80,
Ell2, Zfp318, Derl1, Xpo7, Azi2, Msl3, Airim, Gnaq, Psmc1, Ap1g1, Polr3c, Dr1, Xiap, Lats1, Tmem68, Txn1, Zfp626, Rsf1, Glrb, Ddx54, Trim11, Brdt, Umps, Brd1, Gnai2,
Tet1, Mastl, Kcnma1, Palld, Plppr4, St13, Peg3, Aco2, Nup37, Slitrk1, Tbl1xr1, Mrpl58, Ddx3x, Kdm7a, Ric1, Utp18, Zscan26, Tln1, Msl2, Ncan, Bach2, BC034090, Ric8a, Usp42, Srf,
Cdin1, Mbtps1, Cadm1, Aaas, Trmt10c, Zfp24, Rfc1, Ldha, Gm21985, Pex12, Bri3bp, Csnk1g3, Gba2, Slx4, Itgb1, Riok3, Ash2l, Fgf2, Ctdspl2, Pex26, Ndrg1, Gmip, Zfp511, Lsm1, Hmgcs1,
Psmd4, Cers4, Vstm2a, Tns2, Chst2, Sf3b3, Adamts6, Taok2, Asap1, Gpkow, Lmo4, Aff1, Ift52, Taf1d, Atp6v1h, Sigirr, Suco, Zfp748, Chuk, Ptpn4, Gata3, Ncdn, Rbfox2, 2610008E11Rik, Dst,
Snx30, Ccdc141, Isca2, Fbxo21, Ndufc2, Inpp5b, Grn, Med12, Got2, Metap1d, Colec12, Jak2, Pum2, Ppp4r3b, Eya3, Supt16, Tnfsf11, Cdc27, Hgs, Apobec3, Gcnt1, Rnf34, Mapk8ip3, Washc5, Zfp526,
Cyb5b, Myorg, Calr3, Cpeb2, St3gal5, Atp2a2, Ampd3, Zfp775, Rnf180, Supt6, Rbm39, Ppp3r1, Sae1, Itga7, Larp4, Gskip, Rtn1, Arhgap12, Specc1l, Lats2, Rreb1, Map4k4, Eif4b, Klhl2, Dipk1a,
Zfp951, Tacc3, Pias1, Zfp458, Slc25a36, Homer1, Ripk1, Btla, Zfp850, Hspa4l, Cemip2, Sfrp1, Stard4, Hpcal4, Tanc2, Orc5, Gramd4, 4833439L19Rik, Abraxas2, Spred1, Ywhab, Ogt, Zfp281, Spry1, Pitpnc1,
Mknk2, Tmod1, Arhgef12, Psmb7, Gga2, Nacc2, Abcb7, Nav2, Cul2, Kpna1, Esco2, Angptl4, Clp1, Nedd1, Crebbp, Dnajc27, Agl, Sucla2, Tmem154, Cltc, Tmem167, Lrba, Fbxo6, Sprtn, Map1a,
Stk25, Plrg1, Med26, Nr4a1, Gadd45a, Tgfbr1, Scg2, Ghitm, Zfp292, Calcoco1, Ireb2, Retreg2, Hexim1, Exosc10, Sptbn1, Entpd7, Lbh, Slc2a3, Dnajb14, Pik3r1, Ndufb5, Fbxl4, Cenpi, Slc12a2, Eftud2,
Ptbp2, Zbed6, Gars1, Ptger4, Cntrl, Cnih4, Zfp26, Pcm1, Insig2, Vhl, Col4a5, Mki67, Tnks2, Slc9a8, Eif4e2, Atp1b3, Inpp5k, Tex2, Mthfd2, Ssr1, Gmfb, Cdh5, Cblb, Mtfr1, Paip2,
Fasl, Ppip5k2, Zfp141, Esyt1, Usp37, Adprs, Gosr1, Rnf145, Ippk, Prmt3, Gbp5, Arhgap35, Lnpep, Hsp90b1, Npc2, Cyp20a1, Zranb2, Wbp2, Hpgd, Zfp512, Ankrd28, Mto1, Brca1, Stx17, Brd4,
Tob2, Kmt2d, Trmt2a, Pip4k2c, Itm2c, Dntt, Etnk1, Nol4l, Tmem94, Pter, Hk3, Ccnt1, Pde2a, Mzt2, Cbx7, Dag1, Acad11, Fyn, Qtgal, Snx5, Scaf4, Adam22, Rnf13, Gsto1, Armc10,
Mdh2, Ctdspl, Zbtb38, Ddx5, Smad6, Cul5, Nek7, Rab33b, Map2, Klhl5, Ubtf, Zfand6, Mysm1, Kank2, Tbx3, Uvrag, Bcl2l1, Helz2, Supt4a, Phf23, Abl1, Smg1, Pan3, Ablim1, Klf13,
Hipk1, Gtf2h1, Ctsc, Tdp2, Atp6ap2, Gbp9, Tbc1d4, Tmem168, Oxr1, Add3, Appl2, Ddx39a, Rps5, Usp5, Ccdc50, Dusp4, Kif3b, Dnajc3, Hsdl1, Zkscan3, Aup1, Lztr1, Ripor2, Fbrs, Dagla,
Atf7, Jund, Kcnk3, Bub1, Usp15, Cc2d1b, Pfkfb3, F3, Ticrr, Dcun1d1, Fsaf1, Pvr, Palb2, Resf1, Faf2, Clpx, Gpsm1, Zfp809, Klf7, Aifm1, Ms4a6b, Plec, Acsl4, Rap2b, Ints14,
Zfp74, Phlda1, Rab23, Epb41l2, Prdm4, Zbp1, Arln, Srsf1, Atp5mc3, Osbpl9, Ppp2r3c, Alkbh3, Elavl4, Cd93, Arhgap26, Tle4, Synpo2l, Gcsh, Vps13d, Foxk1, Rnasel, Mast4, Aopep, Stc2, Ago2,
Aspm, Tmbim4, Tasp1, Pura, Ino80d, Taok3, Zfp442, Tmem170b, Cnot1, Ppp1r2, Etf1, Igfbp4, Glrx2, Tbp, Fem1b, Ccr5, Tm9sf2, Lrrc8a, Cyld, Hk1, Bcl2, Prkacb, Pnn, Syf2, Nlgn1,
Rsad2, Gfi1, Abhd17b, Arfgef1, Ankrd17, Extl2, Rnf144b, Ackr1, Ep300, Mrpl3, Tmed5, Arid2, Cenpq, Kdm5c, Tnfrsf9, Nfia, Khnyn, Apip, Parp4, Arl3, Leng8, Atp6v0a1, Dsc2, Prf1, Kantr,
Hmgxb3, Sgpp1, Epha7, Rel, Atxn1, Erbb2, Dyrk2, Plp1, Phc3, Atxn7, Birc2, Gins1, Gpd1l, Yipf4, Zmym4, Slain1, Irf2bpl, Dcaf8, Stt3a, Kcnk6, Robo1, Pank3, Tor1aip2, Smg6, Actr1a,
Pias3, Sypl1, Plekhm3, Dcun1d4, Rad17, Creld2, Hspa5, Irf1, Smim7, Pggt1b, Gpm6b, Rbak, Myoz2, Slc25a40, Dsel, Dbnl, Gm52968, Mboat7, Tcirg1, Nucks1, Zbtb18, Pcdh9, Calm2, Slmap, Hadha,
Celsr2, Psd4, Frem2, Gm49368, Tax1bp1, Camk2g, Entrep3, Pgm2l1, Prpf4b, Slc37a2, Zfp644, Cdkn1b, Fbxo42, Nudt12, Nrap, Bub1b, Slc31a1, Frrs1, Spop, Prcp, Nsmaf, Ctc1, Klhl9, Per2, Ddx52,
Tusc3, Sf3b1, Kifap3, Plagl2, Tmem248, Mylk4, Lims1, Arap2, Timm10, Ehd4, Dusp10, Stx16, Eif4g1, Rnf20, Ccdc14, Ythdf3, Tube1, Il6st, Man1b1, Ube2a, Wdr62, Nefh, Tbc1d1, Cdkn2aip, Ppp1r12a,
Smarcad1, Med1, Gm5141, Tram1, Sec16a, Gm42715, Ubap2l, Usp8, Zfp995, Sec31a, Nampt, Ankhd1, Usp12, Met, Map4k3, Fhip2a, Adprm, Cct3, Ubp1, Asb3, Smco4, Ubald1, Snx18, Smad7, Rad54l2,
Tnrc6b, Plekha3, Lonp1, Kcnj5, Nsd3, Klf3, Miga2, Nisch, Akr1b10, Snap47, Ube4b, Jarid2, Obscn, Arhgap21, Trnau1ap, Cox7a1, Tsc2, Spopl, Cct2, Cnot6l, Pdia3, Sympk, Elf2, Ssr2, Prpf40a,
Chmp2b, Sart1, Prex1, Csnk1g1, Bag6, Ikzf5, Dnajb5, Hook1, Krit1, Rest, Nfib, Mark2, Zbtb10, Sptssa, Fmn2, Atp5po, Kansl1, Srsf7, Tmcc3, Abcb1b, Cs, Msi2, Traf6, Mtif2, Fam193a,
Nfatc1, Sertad1, Mapk8, Map7d1, Ppm1k, Esyt2, Tnfaip3, Heatr5a, G6pdx, Aco1, Prlr, Mbnl2, Gnai3, Pnisr, Lrrc8d, Jcad, Rora, Cdk2, Brd2, Bod1l, Atp8b2, Ngly1, Afdn, Tbc1d9b, Tnfrsf11a,
Ppp2ca, Gm10226, Astn1, Nme5, Rab11a, Slc25a3, Bicd2, Fbxw11, Ggta1, Ltv1, Nabp1, Me3, Foxm1, Dyrk1a, Kremen1, Ilk, Ppp1r15b, Cep170b, Tubb5, Noct, Dok1, Tnfaip1, Tbc1d22a, Egr3, Hspg2,
Hnrnpul2, Gm20683, Arl6ip5, Gja1, Psen2, Ppp1r11, Dhx15, Seh1l, Fhip1b, Zfp382, Map1b, Parp16, Taf4, Pip5k1a, Zfp629, Fh1, Klhl15, Gtf2i, Nagpa, Sirpa, Plk1, Ddx24, Ablim2, Clta, Hnrnph1,
Arhgap27, Nasp, Psmd1, Oxct1, Mios, Ptk2b, 2010315B03Rik, Slc12a7, Asah1, Fbxw7, Sec23b, Dlgap2, Scp2, Cdr2, Atp13a3, Ankrd52, Slf2, Cyfip1, Actn4, Ms4a6c, Taok1, Por, Med6, Gtf2h3, Akap6,
Prpf8, Acsl3, Yrdc, Tmed9, Mmut, Pdha1, Ap1ar, Gcc2, Ntrk2, Pnpt1, Slc39a10, Bltp3b, Tnfsf8, Fuz, Gabpb1, Smarca5, Trim56, Ppp1r12b, Baz1b, Arhgef7, Rasa1, Parp11, Srpra, Dock10, Ccp110,
Sirt3, Nup107, Mtmr4, Casp8ap2, Pde4b, Abcd3, Sh3kbp1, Lrig2, Cpne3, Akt3, Tmem62, Gan, Mgat2, Fcho1, Spcs2, C1d, Ubr3, Golga4, Ripor1, Sdad1, Cfdp1, Slc25a51, Ppp6r1, Foxo3, Penk,
Igf1r, Zfp712, Alcam, Zfp300, Man1a2, Slc39a14, Rcor1, Rai1, Lyar, Med12l, Psmd14, Fam168a, Npm1, Grsf1, Neurl1b, Tapbp, Stam2, Zrsr2, Ascc3, Zfp266, Camk2d, Arl8b, Izumo1r, Srsf5, Grm1,
Acadvl, Cacna1d, Fam133b, Kmt2e, Apeh, Park7, Nob1, Gpc1, Cdc123, Mat2a, Tmem230, Spsb1, Ankrd11, Atp9b, Zfp869, Atad5, Rab3gap2, Ahi1, Wdr81, Dock11, Ccna2, Mideas, Ube3b, Dhx57, Srp9,
Cpeb4, Enpp4, Zfp11, Rnf187, Tef, Il21r, Chmp1b, Ubxn7, Igf2r, Supt3, Wdr37, Relch, Zfp455, Dusp6, Lmln, Myo9a, Slc61a1, Ube2r2, Synj2, Phactr2, Prep, Rock2, Edc4, Hacd3, Bsg,
Ahr, Zfp706, Nipa2, Adam9, Clip1, Gpnmb, Dusp7, Ccnk, Klhdc1, Plod1, Zfyve1, Map1lc3b, Zfp994, Rfx5, Map4, Slc6a6, Lonrf1, Pdcl, Zfp941, Ubl3, Lrrc58, Tbc1d14, Nup188, Rhoq, Pkd1,
Ccdc6, Peli1, Rab6b, Gm49339, Tnfrsf8, Nop2, App, Ccn2, Actr2, Zbtb20, Golga1, Srpk1, Zmiz1, Pxn, Ecpas, Map3k14, Map4k2, Phka2, Srcap, Tmem65, Trim23, Tmcc1, Mrps14, Cdkl3, Gfm1,
Dgkq, Tmem208, Kifbp, Rbms2, Wdr76, Lrrc41, Ufm1, Vezt, Ipp, Usp9x, Abi1, Orc3, Srpk2, Phlpp2, Abcd1, Tardbp, Zfp781a, Sh3tc1, Xpo6, Il4ra, Septin7, Esrrg, Drg1, Lipg, Phf12,
Nras, Rap1gds1, Rbm27, Rbm22, Ptgr2, Map3k1, Pkm, C1galt1c1, Hprt1, Sik2, Pdk4, Abcc1, Amfr, Nfat5, Ube3c, Plac8, Samd8, Sppl2a, Dcaf1, Iws1, Mrpl43, Son, Zfp513, Brd3, Xirp1,
2310061I04Rik, Eea1, Rufy2, AU041133, Cdc34, Gtf3c2, Cited2, Vps18, Polr1d, Tango2, Fkbp1a, Hdlbp, Zfp248, 5730455P16Rik, Ttl, Spp1, Snx3, Usf3, Zfp719, Stx3, Aqp3, Tep1, Fndc3b, Ncoa7, Mib1,
Pik3ca, Dennd11, Srgap3, Sh3pxd2a, Lrp1, Eapp, E2f5, Gpcpd1, Casp6, Col4a1, Cox15, Apex2, Lat2, Hsd17b7, Myb, Calr, N4bp2, S100a4, Niban2, Blcap, Ralgapa1, Gm49804, Zbtb37, Kif1b, Rbm33,
Pdxdc1, Crem, Adam10, Sirt4, Wdr59, Evi5, Dock1, Focad, Usp2, Zfp397, Bckdk, Hspb8, Phf3, Adnp2, Pmpca, Mcm4, Dnajc16, Chac1, Lancl3, Peak1, Oas1g, Sc5d, Lman2, Metap2, Slc44a2,
Smc4, Etv6, Atg13, Mia3, Mtss1, Pccb, Atp11c, Rnf19a, Anapc11, Zfp91, Rras2, Otud7b, Kif23, Myo5a, Fnip2, Fbxl5, Zfp518a, Rbm47, Zfp942, Atad1, Fcho2, Ralgps2, Sms, Dysf, Slc30a7,
Atp5f1a, Ssx2ip, Rab5a, Zkscan8, Uqcrfs1, Alg2, Haus2, Shkbp1, Minpp1, Cxcr4, Slc23a2, Gbe1, Slc36a1, Dlg4, Zfp445, Rgs1, Hivep1, Smg7, Mxi1, Shoc2, Lpin2, Dgkz, Rbm25, Cfap97, Zfp46,
Pex7, Mxd3, Nup153, Agmat, Corin, Nfx1, Hip1, Setd1b, Ptp4a2, Plcl2, Fbrsl1, Ski, Thoc7, Eif1ax, Cand1, Ttn, Ets2, Ppp3ca, Kbtbd7, Trim25, Wdr45, Srsf10, Mybbp1a, Tm9sf1, Cnot4,
Skp2, Nsd1, Col4a2, Zfp871, Grm5, Arhgap18, Samsn1, Alkbh7, Prr11, Gaa, Cish, Tmem182, Syngr1, Zfc3h1, Runx2, Fuca1, Akr1c18, Xaf1, Ppargc1a, Serhl, Cd84, Cpd, Chchd10, Incenp, Hnrnpll,
Plekhj1, Fxr1, Eno1, Ppp3cb, Bhlhe41, Proser1, Ankrd6, Smc6, Arfgef2, Eif1b, U2surp, Prkar2a, Atf4, Eeig1, Nceh1, Lsm14b, Shprh, Klhdc10, Sart3, Klhl42, Clk3, Kif5b, Rbms1, Asnsd1, Tle5,
Ddx17, Ormdl1, Prkcq, Usp53, Bmpr2, Slc35a3, Cdc45, Gtf2a1, Kat6a, Rragd, Wdr26, Lrpprc, Usp46, Carf, Uba1, Btg2, Acp2, Dennd1b, Timp3, Ptpn2, Rdh13, Tmem59, Pabir2, Dync1i2, Virma,
Usp25, Ccl7, Grhpr, Stat3, Lrp8, Ccl3, Afg2a, Ttc39b, Kdm5b, Klhl28, Hnrnpul1, Hp1bp3, Hat1, Efl1, Mrps31, Tmx1, Zmiz2, Trp53inp2, Ddost, Pygm, Rnf139, Zbtb9, Eef1a1, Med23, Tex261,
Hnrnpa0, Lsmem2, Med14, Lgals8, Fpgt, Usp34, Glul, Gm12258, Serinc1, Rnf113a2, Fnip1, Prps1l3, Copb1, Mtmr3, Laptm4a, Slfn3, Reep5, Psmc5, Mcmbp, Klhl18, Galnt12, Rps6ka5, Rlf, Oxsm, Lnx2,
Rubcn, Sbno1, Mpdz, Ipo8, Ubl4a, Tada3, Arel1, Stk39, Xdh, Stmn3, Metap1, Galnt7, Ap1b1, Spry4, Mapk1ip1l, Cip2a, Zfp1008, G6pd2, Psmd5, Rbks, Dmd, Snx13, Paqr4, Pdhb, Qrich1,
1700109H08Rik, Fem1c, Rtn4, P2ry10, Maml2, Pgd, Armc8, Acap2, Ddx55, Prdx4, Snx17, Ddb1, Usp7, Map2k4, Thada, Spryd4, Pcyox1, Zfp395, Trmt2b, Pigt, Nbeal2, Lmbrd1, Mier3, Parp2, Herc6,
Prrc2c, Tyw1, Herpud1, Fryl, Apc, Xrn1, Msn, Plcg2, Fkbpl, Actl6a, Cenpk, Maea, Gzf1, Zfand5, Rgl2, Dcaf10, Lrp10, Fbxo11, Alas1, Slc10a3, Slc8a1, Rif1, Zfp473, Sdcbp, Trib1,
Zfp638, Eif4e, Hivep2, Tgoln1, Tubgcp6, Btbd8, Gnas, Zfp236, Sipa1l1, Golph3l, Rnf4, Wdr82, Fyco1, Purb, Ptcd2, Nop56, Smpd4, Traf3, Strbp, Cpne1, Immt, Kidins220, Eif3f, Sec24b, Taf13,
Vamp3, Dpy19l4, Jazf1, Cd2bp2, Picalm, Ranbp2, Bcl2l11, Stip1, Klhl36, Prkcd, Plaa, Chmp7, Insr, Rhoh, Trp53inp1, Mgrn1, Gramd1c, Zfp607b, Zdhhc16, Cpe, Rint1, Rp2, Cdk6, Susd6, Akirin2,
Hnrnpu, Nav3, Rtn3, Fastkd5, Slc25a22, Casp8, Axl, Srd5a3, Nek1, Asb10, Itga4, Map3k12, Dnajc30, Tbxa2r, Kpna6, Atp10d, Tsc22d1, Mgat4a, Robo2, Mblac2, Bms1, Prps2, Slc36a4, Baz2a, Bcap29,
0610030E20Rik, Cdc23, Swap70, Plxna3, Foxred1, Gatad2b, Elf1, Stx6, Sirt5, Cdkn2d, Abcf2, Ppargc1b, Efemp2, Larp4b, Nipbl, Ero1a, Kcns2, Cops2, Rnf111, Rnf146, Smchd1, Zfyve16, Sik3, Capn10, Nup58,
Kpna4, Cggbp1, Zfp52, Odf2l, Dhcr24, Gm45871, Rassf1, Calcrl, Riok1, Bcl6, Lrfn5, Tspan17, Nedd4, Camta2, Srxn1, Fbxl18, Yod1, Fchsd2, Slc38a9, Morc3, Zfp770, Klhl40, Oxsr1, Map3k2, Utp14b,
Vrk3, Itga3, Plxna1, Rab1b, Atp1a3, Cert1, Ssb, Tcf20, Madd, Galnt2, Tmem106b, Nckap1l, Kpnb1, Srd5a1, Bclaf1, Lin54, 2610021A01Rik, Nxpe3, Zfp120, Papolg, Lin7c, H1f0, Calm1, Epc1, Gnptab,
Mark3, Adam17, Vps13c, Dnlz, Ubr4, Vps16, Micos13, Armcx5, Snx2, Trappc11, Yipf6, Ank2, Zbtb44, Cnep1r1, Otud5, Fam8a1, Syde1, Racgap1, Snap23, Slc72a1, Dbf4, Bpnt2, Cep55, Psmd9, Rad21,
Psma6, Ubr7, Tubgcp5, Ncor1, Wdcp, Lbr, Ctnnal1, Ppp2r2a, Kcnk13, Map2k7, Katnbl1, Aar2, Pik3cb, Trio, Nlk, Dusp5, Cntn1, Copb2, Gm45837, Hace1, Nppb, Lipe, St6galnac5, Cdip1, Ccn4,
Zfp101, Kdr, Ptgr3, Clmp, Vim, Cep43, Plekha1, Pds5a, Sec24d, Slc25a46, Arhgap30, Helz, Fastkd3, Ankib1, Dvl3, Ttyh1, Fbxo28, Rsu1, Wdr4, Tmem170, Lrp6, Stim2, Sacm1l, Etv3, Ehmt1,
Camsap2, Pam, Gimap9, Sbk1, Pnpla8, Ppp1ca, Exosc8, Slc13a3, Brms1l, Fcgrt, Cnih1, Ikzf1, Zfp946, Pik3c2a, Acap1, Jmjd1c, Pdpk1, Morf4l2, Ube2b, Rere, Hspd1, Nhp2, Ms4a4c, Exosc7, Fam229b,
Cstf3, Marchf7, Fam117b, Fbxo33, Arhgef5, Vps4a, Foxj3, Dmwd, Birc3, Slc37a3, Erlin1, Slc71a2, Eif5b, Vdac2, Midn, Prkd2, Sem1, Rab1a, Fasn, Gstm1, Vegfb, Dars1, Pdik1l, Nsd2, Fmr1,
Itsn1, Jpt1, Ift81, Ercc6, Zfp54, Erap1, Cd47, Kif26b, Ms4a4b, Spty2d1, Trim32, Pla2g15, Serpine1, Ythdc2, Cep97, Smyd3, Emp3, Kdm5a, Dock2, Dcaf7, Itpk1, Anxa1, Sgms1, Gprasp1, Dnajc7,
Snn, Arpc5, Pdk1, Kcnq5, Irf2bp2, Hibch, Nlgn3, Cul1, Sec31b, Zfp597, Naa16, Myo1c, Scd1, Macir, Atp5f1b, Gbp2, Txndc5, Scai, Shisa5, Pak1ip1, Mmadhc, Oxa1l, Egln3, Polr3b, Alkbh5,
Cytip, Polk, Pdk2, Crebl2, Crebrf, Rbm17, Txnip, Setx, Prdm2, H2-K1, Hcfc1, Vps13b, Tti2, Ptpn3, Nell1, Uhrf2, Syncrip, Stxbp3, Fsd1l, Siah1a, Ipo5, Fam3c, Eml4, Psme4, Flna,
Pcna, Cdc42, Tcf12, Apobec1, Rab24, Sp4, Dennd5a, Rnf185, Swt1, Slc4a7, Zfp874a, Zfp263, Trim37, Lzts3, Iqgap2, Tent4b, Mpp1, Pisd, Cct4, Zfp655, Zfp53, Lipa, Usp33, Cstf2t, Cep41,
Dip2b, Chst1, Neo1, Pkn2, Rdx, Dync1li2, Aurkb, Ddx6, Flii, Irx3, Ndrg2, Ganc, Plekha2, Rabggtb, S100pbp, Gxylt1, Adcy1, Zfp157, Slc25a12, Ptgfr, Pi4kb, Itga5, Brpf1, Oprl1, Osm,
Gnl3l, Uba2, Zmynd8, Mef2a, Dcp1a, Itgb1bp2, Mga, Ccng1, Smurf1, Fads3, Tmem39b, Slain2, Alg5, Wdr20, Ckap5, Itch, Atp1b1, Atp11b, Bex3, Sema4a, Nuak2, Rpia, Mafg, Dnajc13, Vti1b,
Dnmt1, Ggnbp2, Pcgf3, Dennd3, Zfp40, Cfl2, Cd44, Arpc1b, Txndc11, Ccng2, Cdkn2c, Luc7l3, Ank1, Celf2, Trps1, Tmf1, Tnip1, Als2, Stat4, Slc39a13, Rassf2, Dmxl1, Ilf3, Ugt1a7c, Lcp1,
Gfer, Id3, Pmaip1, Otud6b, Utp15, Irs2, Nus1, Zhx1, Ubac1, Top2a, Ibtk, Gls, Vps13a, Dock4, Gdi1, Ccni, Pole, Dcaf6, Ksr1, Hnrnpdl, Fus, Timp4, Dio2, Limch1, Cluh,
Tlnrd1, Serbp1, Klhl26, Hells, Zfp758, Cerk, Slc4a10, Emsy, Plce1, Bkgd, Myh7, Aebp2, Ttc7, Acy1, H4c14, Tada1, Etfb, Kdm2a, Or5v1b, Chchd4, Ppil2, Rabl6, Retreg1, Mfn2, Eef2k,
Pigu, Gns, Setd7, Ap2a2, Bhlhe40, Chd4, Tfpi, Smarca2, Fermt2, Smarca4, Il12rb2, B4galt5, Gigyf2, Axin2, Kif1a, Pdia6, G2e3, Atp7a, Nme1, Ppp3cc, Mllt3, Diaph1, Mcm5, Zfp984, Tnfsf10,
Polq, Sirt1, Abcg1, Nr4a3, 1700066M21Rik, Chd2, Gria2, Rnf128, Baz1a, S100a13, Tent5c, Strip2, Paxbp1, Ntn1, Cep170, Inpp4a, Syngr2, Gtf2f2, Pa2g4, Mbp, Tent5a, Rad51b, Frmd6, Ubash3b, Zranb1,
Ppp1r16b, Arhgap45, Gsk3b, Platr25, Kbtbd2, Ezh1, Kbtbd11, Hey2, Ptprc, Rufy3, Slc30a1, Eef1b2, Strip1, Slc25a32, Tcf7l2, Btbd7, Cacnb4, Cd53, Sh3bgrl, Sqstm1, Lair1, Pitpna, Smc2, Slc17a6, Stat6,
Trpm3, Eral1, Smurf2, Kpna3, Nrp1, Ppp6r2, Nol6, Mospd2, Asf1b, Zfp866, Ndufa11, Napa, Arih2, Zfp280d, Acss1, Satb1, Inpp5e, Tgfbr2, Ppp1r3b, Arhgap11a, Asb7, Ciao2b, Selenop, Thoc1, Man2b1,
Zfp830, Vma22, Rrm2, Arid1a, Kitl, Tet3, Ccdc127, Pot1b, Pdcd6, Kcnk5, Akap13, Spint2, Zfp518b, Nrxn3, Arpc3, Gramd1b, Psmb1, Usp13, Psme2b, Ifnar1, Zfp971, Klf11, Ado, Osbpl11, Aatf,
Adam11, Nt5dc3, Erbin, Upf1, Inpp5d, Dync1h1, Spcs3, Zbtb5, Myh9, Podxl, Mid2, Narf, Smad5, Kdm6a, Aldh9a1, Rev3l, Fbxo8, Slc30a9, Bbs9, Pfkp, Cnn3, Yme1l1, Cebpg, Zbtb7b, Cct5,
Pcnt, Aqp4, Zfp451, Dhx35, Tsc22d2, Pcf11, Ankrd44, Spata13, Slc25a25, Micos10, Zfp268, Slc25a23, Zfp36l1, Wdfy2, Hmmr, Ankrd50, Sh3gl1, Gas2l3, Mycbp, G3bp2, Tasor, Ythdf2, Dctn4, Ctbp1, Stk4,
Slc38a1, Slc25a1, Acbd5, Kcnk10, Hipk2, Mlycd, Dlst, Efr3b, Sdha, Abca2, Rab3gap1, Nucleolin, Fis1, Acot10, Txlnb, Nfkbiz, Zc3hc1, Vcpip1, Armc1, AW146154, Dglucy, Il10ra, Rc3h2, Abl2, Dusp11,
Tpm3, Tsc22d3, Vwa8, Map2k3, Ints13, Gria3, Ccn1, Gabpb2, Nf1, Trappc2b, Arid4a, Sh2d2a, Dzip3, Slc9a6, Zfand3, Bcl9, E2f3, Ar, Zbtb11, Dhx40, Mrps23, Rab5c, Ncor2, Cybb, Dennd6a,
Tmem128, Cavin1, Zfp260, Casc3, Git1, Cd3e, Strn4, Rabgap1, Svil, Sun1, Vegfa, Rbbp7, Gm7072, Rtel1, Sema4f, Abhd16a, Tnfrsf26, Actn1, Igsf9b, Rrbp1, Il33, Ehbp1, Atp6v1a, Klf10, Drp2,
Hspa4, Msl1, Rab8b, Pcbp4, Ppp2r1b, Otud4, Nap1l5, Gsdmd, Itk, Flvcr1, Ppp1r9a, Afg1l, Zfp729b, Il18bp, Zfp652, Jak1, Tsc1, Hjurp, Stag2, Hook3, Ccnt2, Popdc2, Gpd2, Bmal1, Smim15,
Plagl1, Heg1, Actr3, Itgb7, Crlf2, Mprip, Fam216a, Umad1, Plk2, Mdm2, Snd1, Ttc28, Cds2, Capn7, 2310011J03Rik, Erg28, Lypla1, Exd2, Mctp1, Zdhhc7, Fcgr1, Ago1, Pbrm1, Ifrd2, Grik1,
Nfatc3, Zfp654, Ube2g1, Tcp1, Dhx8, Gramd2b, Nbeal1, Pdk3, Gmeb2, Map7d2, Gapvd1, Slc25a37, Nsg2, Parp14, Prelid2, Ulk3, Adamts3, Zmynd11, Mex3c, Gucy1b1, Usp47, Osbp, Gm14412, Cnot10, Capza1,
Ldah, Csnk2a1, Agps, Ppp6c, Mrps9, Tnpo3, Zfp961, Parg, Tcf4, Smad2, Zkscan1, Dmxl2, Ank3, Cst3, Slc9d1, Limk2, Soat1, Sesn3, Rab3a, Osbpl8, Prim1, Dnmt3a, Aff4, Ube3a, B4galt1,
Icam1, Zfp119a, Phf21a, Tmem143, Tnip3, Topors, Ahctf1, Qser1, Ppp2r1a, Nsmce1, Cept1, Nsun2, Atxn7l3, Usp20, Mrps18c, Fam107b, Gnb1, Fktn, Rac2, Fas, Dynlt3, Ly75, Ddit4, Copg2, Slc1a5,
Wasl, Atp1b2, Thbd, Sv2b, Wnk1, Gas7, Prkch, Oat, Ddx47, Edem1, Snrpb2, Ect2, Grb14, Uhrf1, Daam1, Zfp873, Cul7, Arl5a, Neu3, Pigf, Slc35b3, Socs5, D16Ertd472e, Phf2, Spast,
Tnpo1, Fech, Zyg11b, Zfp273, Ogdh, Zfp160, Bcor, Itfg1, Gfpt1, Itm2b, Lrrc57, Gm35315, Usp16, Otud1, Ctsd, Zfp955b, Nexn, Dop1a, Mapk6, Lrch3, Uhmk1, Aplp2, Atf7ip, Sh2b1, Slamf7,
Rnf103
